regulation of response to reactive oxygen species
Mus musculus, miEAA, miRPathDB GO Biological process mature

microRNAs (2):
mmu-miR-186-5p, mmu-miR-142a-5p
